negative regulation of monocyte chemotactic protein-1 production
Sus scrofa, Gene Ontology annotations

Any process that stops, prevents, or reduces the frequency, rate, or extent of production of monocyte chemotactic protein-1.

Identifier: GO:0071638
Synonyms: negative regulation of CCL2 production; negative regulation of MCP-1 production
Parent terms: is a negative regulation of chemokine production; is a regulation of monocyte chemotactic protein-1 production
Regulates: negatively regulates monocyte chemotactic protein-1 production
Aspect: biological process
Evidence codes: IEA electronic annotation; ISS sequence or structural similarity

Genes annotated directly (3):
- CD24: involved in, IEA
- APOD (apolipoprotein D): involved in, ISS
- NR1H4 (nuclear receptor subfamily 1 group H member 4): involved in, IEA
